phosphatidylinositol trisphosphate phosphatase activity
Sus scrofa, Gene Ontology annotations

Catalysis of the reaction: phosphatidylinositol trisphosphate + H2O = phosphatidylinositol bisphosphate + phosphate.

Identifier: GO:0034594
Parent terms: is a phosphatidylinositol phosphate phosphatase activity
Child terms with annotated genes: phosphatidylinositol-3,4,5-trisphosphate 3-phosphatase activity (3); phosphatidylinositol-3,4,5-trisphosphate 5-phosphatase activity (9)
Aspect: molecular function
Evidence codes: IBA biological aspect of ancestor

Genes annotated directly (2):
- INPP4A (inositol polyphosphate-4-phosphatase type I A): enables, IBA
- INPP4B (inositol polyphosphate-4-phosphatase type II B): enables, IBA

Further genes annotated to more specific terms (11):
INPP5K, SYNJ2, LOC100625564, PTEN, OCRL, INPP5J, INPP5E, PTPRQ, SYNJ1, INPPL1, INPP5D
